positive regulation of calcium ion transmembrane transport via high voltage-gated calcium channel (GO:1904879)
Homo sapiens, miEAA, GO Annotations indirect mature

microRNAs (35):
hsa-miR-125a-3p, hsa-miR-16-5p, hsa-miR-186-3p, hsa-miR-19a-5p, hsa-miR-19b-1-5p, hsa-miR-19b-2-5p, hsa-miR-203b-3p, hsa-miR-2052, hsa-miR-208a-3p, hsa-miR-208b-3p, hsa-miR-2110, hsa-miR-26b-5p, hsa-miR-3150a-3p, hsa-miR-378a-5p, hsa-miR-3934-5p, hsa-miR-4260, hsa-miR-4450, hsa-miR-450a-2-3p, hsa-miR-4635, hsa-miR-4667-3p, hsa-miR-4680-5p, hsa-miR-5193, hsa-miR-548u, hsa-miR-5572, hsa-miR-640,
hsa-miR-6763-5p, hsa-miR-6790-3p, hsa-miR-6810-5p, hsa-miR-6821-3p, hsa-miR-6857-5p, hsa-miR-6865-3p, hsa-miR-7158-3p, hsa-miR-7161-5p, hsa-miR-764, hsa-miR-8087
